positive regulation of keratinocyte proliferation
Xenopus laevis, Gene Ontology annotations

Any process that increases the rate, frequency or extent of keratinocyte proliferation. Keratinocyte proliferation is the multiplication or reproduction of keratinocytes, resulting in the expansion of a cell population.

Identifier: GO:0010838
Parent terms: is a regulation of keratinocyte proliferation; is a positive regulation of epithelial cell proliferation
Regulates: positively regulates keratinocyte proliferation
Aspect: biological process
Evidence codes: IEA electronic annotation

Genes annotated directly (2):
- extl3.L (exostosin like glycosyltransferase 3 L homeolog): acts upstream of or within, IEA
- extl3.S (exostosin like glycosyltransferase 3 S homeolog): acts upstream of or within, IEA
